Relations of Homo sapiens RMI2 in MSigDB transcription factor motif sets, through Pathway Commons

RMI2 has its expression controlled by E2F1; E2F4; RB1; TFDP1; TFDP2.